Organism: Mus musculus
Source: miEAA, miRTarBase mature

microRNAs (29):
mmu-miR-1192, mmu-miR-188-5p, mmu-miR-1942, mmu-miR-2136, mmu-miR-218-5p, mmu-miR-297b-3p, mmu-miR-3065-5p, mmu-miR-3071-5p, mmu-miR-344d-3p, mmu-miR-344e-3p, mmu-miR-410-3p, mmu-miR-466a-3p, mmu-miR-466d-3p, mmu-miR-466d-5p, mmu-miR-466e-3p, mmu-miR-466i-5p, mmu-miR-466k, mmu-miR-466l-5p, mmu-miR-466n-3p, mmu-miR-467g, mmu-miR-495-3p, mmu-miR-5104, mmu-miR-669a-5p, mmu-miR-669f-3p, mmu-miR-669f-5p,
mmu-miR-669l-5p, mmu-miR-669m-3p, mmu-miR-669p-5p, mmu-miR-764-5p

microRNA set: Slc8a1
